# caveola

Organism: Bos taurus
Source: Gene Ontology annotations
Aspect: cellular component
Evidence codes: IBA biological aspect of ancestor; IDA direct assay; IEA electronic annotation; ISA sequence alignment; ISS sequence or structural similarity

A membrane raft that forms small pit, depression, or invagination that communicates with the outside of a cell and extends inward, indenting the cytoplasm and the cell membrane. Examples include flask-shaped invaginations of the plasma membrane in adipocytes associated with caveolin proteins, and minute pits or incuppings of the cell membrane formed during pinocytosis. Caveolae may be pinched off to form free vesicles within the cytoplasm.

Genes annotated directly (23):
- CAV2 (caveolin 2): is active in, IBA | located in, IDA PMID:12502561; IEA; ISS PMID:15703204
- F2R (coagulation factor II thrombin receptor): located in, ISS; IEA
- LDLR (low density lipoprotein receptor): located in, IDA PMID:19065317
- CAVIN1 (caveolae associated protein 1): is active in, IBA | located in, IEA
- STX4 (syntaxin 4): located in, IDA PMID:21926345
- KCNMA1 (potassium calcium-activated channel subfamily M alpha 1): located in, ISA PMID:8973172
- CAVIN2 (caveolae associated protein 2): is active in, IBA | located in, IEA
- FXYD1 (FXYD domain containing ion transport regulator 1): located in, ISS; IEA
- VAMP2 (vesicle associated membrane protein 2): located in, IDA PMID:21926345
- CAV1 (caveolin 1): is active in, IBA | located in, IDA PMID:12502561; ISS; IEA
- PTGIS (prostaglandin I2 synthase): located in, ISS
- CAV3 (caveolin 3): is active in, IBA | located in, IDA PMID:12502561; IEA
- SLC8A1 (solute carrier family 8 member A1): located in, IDA PMID:12502561
- CAVIN3 (caveolae associated protein 3): is active in, IBA | located in, ISS; IEA
- SCARB1 (scavenger receptor class B member 1): is active in, IBA | located in, IEA
- LAMP1 (lysosomal associated membrane protein 1): located in, IDA PMID:18772496
- CAVIN4 (caveolae associated protein 4): is active in, IBA | located in, ISS; IEA
- LIPE (lipase E, hormone sensitive type): located in, IEA; ISS PMID:17026959
- CD36 (CD36 molecule (CD36 blood group)): is active in, IBA
- MAPK1 (mitogen-activated protein kinase 1): located in, IEA; ISS
- PLPP2 (phospholipid phosphatase 2): located in, ISS
- LOC518526 (CD36 molecule (thrombospondin receptor)): is active in, IBA
- ENTPD1 (ectonucleoside triphosphate diphosphohydrolase 1): located in, IEA; ISS

Genes annotated directly: located in, IEA (25):
- ADCY8 (adenylate cyclase 8)
- ADRA1A (adrenoceptor alpha 1A)
- ADRA1B (adrenoceptor alpha 1B)
- ASAH2 (N-acylsphingosine amidohydrolase 2)
- CDH15 (cadherin 15)
- DLC1 (DLC1 Rho GTPase activating protein)
- FLOT1 (flotillin 1)
- FLOT2 (flotillin 2)
- HCK (HCK proto-oncogene, Src family tyrosine kinase)
- HDAC6 (histone deacetylase 6)
- HTR2A (5-hydroxytryptamine receptor 2A)
- IRS1 (insulin receptor substrate 1)
- JAK2 (Janus kinase 2)
- KIF18A (kinesin family member 18A)
- LRP8 (LDL receptor related protein 8)
- MAPK3 (mitogen-activated protein kinase 3)
- NEU3 (neuraminidase 3)
- NOS3 (nitric oxide synthase 3)
- PLPP1 (phospholipid phosphatase 1)
- POPDC1 (popeye domain cAMP effector 1)
- PTCH1 (patched 1)
- SCN5A (sodium voltage-gated channel alpha subunit 5)
- SELE (selectin E)
- SRC (SRC proto-oncogene, non-receptor tyrosine kinase)
- TFPI (tissue factor pathway inhibitor)

Genes annotated directly: colocalizes with, IEA (4):
- BMPR2 (bone morphogenetic protein receptor type 2)
- SMO (smoothened, frizzled class receptor)
- NOS1 (nitric oxide synthase 1)
- LRP6 (LDL receptor related protein 6)

Shown not to apply (1):
- EMP2 (epithelial membrane protein 2): colocalizes with, ISS

Further genes annotated to more specific terms (3):
- CDH1 (cadherin 1)
- LRRK2 (leucine rich repeat kinase 2)
- SLC6A3 (solute carrier family 6 member 3)

Identifier: GO:0005901
Synonyms: caveolae
Parent terms: is a plasma membrane raft
Child terms with annotated genes: caveolar macromolecular signaling complex (1); flotillin complex (4); caveola neck (1)
